ZNF331
Homo sapiens, miEAA, NPInter mature

microRNAs (10):
- hsa-miR-27a-3p
- hsa-miR-135b-5p
- hsa-miR-590-3p
- hsa-miR-342-3p
- hsa-miR-377-3p
- hsa-miR-362-3p
- hsa-miR-27b-3p
- hsa-miR-329-3p
- hsa-miR-362-5p
- hsa-miR-597-5p
